Organism: Caenorhabditis elegans
Source: WormEnrichr library GO Cellular Component GeneRIF
Set type: genes linked to the term through PubMed papers that mention both

Genes (18):
- lin-56 (Protein lin-56)
- let-418 (Protein let-418)
- lin-61 (Protein lin-61)
- mrg-1 (Mortality factor related protein 1)
- spr-5 (Lysine-specific histone demethylase 1)
- lin-15A (Protein lin-15A)
- eaf-1 (Ell-associated factor Eaf)
- lin-53 (putative histone-binding protein lin-53)
- pha-4 (Defective pharyngeal development protein 4)
- xnp-1 (Transcriptional regulator ATRX homolog)
- lin-1 (ETS domain-containing protein)
- hpl-2 (Chromobox protein homolog hpl-2)
- met-1 (Histone-lysine N-methyltransferase)
- lin-3 (EGF-like domain-containing protein;Protein lin-3)
- mep-1 (MOG interacting and ectopic P-granules protein 1)
- lin-13 (Zinc finger protein lin-13)
- met-2 (Histone-lysine N-methyltransferase met-2)
- tam-1 (RING-type domain-containing protein)

Gene list: NuRD complex (GO:0016581)
